Compound: Promegestone
Species: Homo sapiens
Database: DSigDB
Evidence: text mining of abstracts

Genes named with it (1):
- PGR (progesterone receptor): PMID 20980435, 23651709, 22366506, 20355713, 21291899, 21291899
